# ligand-gated monoatomic anion channel activity

Organism: Gallus gallus
Source: Gene Ontology annotations
Aspect: molecular function
Evidence codes: IEA electronic annotation

Enables the transmembrane transfer of an inorganic anion by a channel that opens when a specific ligand has been bound by the channel complex or one of its constituent parts.

Genes annotated directly (1):
- P2RX5 (purinergic receptor P2X 5): enables, IEA

Further genes annotated to more specific terms (31):
GABRA3, GABRR3, GABRA5, GLRA1, BEST3, PACC1, CLCA2, ANO8, GABRA1, GABRG2, GLRB, GABRE, GABRB3, TTYH3, BEST1, GABRR1, ANO9, BEST4, GABRD, CFTR, GLRA2, GABRP, ANO10, GLRA3, ANO4,
A0A8V0ZXX8, LOC428967, ANO1, ANO6, GABRQ, GABRR2

Identifier: GO:0099095
Parent terms: is a monoatomic anion channel activity; is a ligand-gated monoatomic ion channel activity
Child terms with annotated genes: intracellularly calcium-gated chloride channel activity (12); intracellularly ATP-gated chloride channel activity (1); extracellularly glycine-gated chloride channel activity (4); GABA-gated chloride ion channel activity (13); glycine-gated chloride ion channel activity (1); pH-gated chloride channel activity (1)
